Organism: Homo sapiens
Source: miEAA, miRTarBase mature

microRNAs (10):
hsa-miR-6759-3p, hsa-miR-6852-3p, hsa-miR-3909, hsa-miR-6749-3p, hsa-miR-186-5p, hsa-miR-2355-3p, hsa-miR-676-3p, hsa-miR-26b-5p, hsa-miR-4469, hsa-miR-505-3p

microRNA set: FAHD2A
